Gene list: TG(20:4(5Z,8Z,11Z,14Z)/20:1(11Z)/20:4(8Z,11Z,14Z,17Z))
Species: Homo sapiens
Database: Harmonizome dataset HMDB Metabolites of Enzymes
Link: http://www.hmdb.ca/metabolites/HMDB54139
Set type: metabolite
Association: protein-metabolite associations by manual literature curation
Measurement: association by literature curation

Genes (34):
APOA1, APOA4, APOA5, APOB, APOC3, APOE, CD36, CEL, CES1, CETP, CPT1A, CPT1B, CPT2, DGAT1, DGAT2, LIPA, LIPC, LIPE, LIPF, LIPG, LPL, MGLL, MOGAT1, MOGAT2, MOGAT3,
MTTP, P4HB, PLB1, PNLIP, PNLIPRP1, PNLIPRP2, PNPLA3, PNPLA4, SLC27A1
